# abolished H3-H4 dimer loading onto DNA

Organism: Schizosaccharomyces pombe
Source: PomBase single-locus phenotype annotations

A molecular function phenotype in which the ATP hydrolysis-dependent activity that loads H3-H4 histone dimers onto DNA is absent.

Genes whose perturbation gives this phenotype (1):
- abo1 (ATPase histone chaperone Abo1): abo1-E372Q (amino_acid_mutation, Not assayed or wild type, Other) PMID:31848341

Identifier: FYPO:0007805
Synonyms: abolished H3-H4 dimer loading activity; abolished histone H3-H4 dimer loading activity
Parent terms: is a abolished catalytic activity; is a abnormal H3-H4 dimer loading onto DNA
